Gene set: intramembrane
Species: Homo sapiens
Database: Harmonizome dataset GeneRIF Biological Term Annotations
Set type: biological term
Association: gene-biological term associations from literature-supported statements describing functions of genes
Measurement: association by literature curation

Genes (33):
- ZFYVE27 (zinc finger FYVE-type containing 27)
- CREB3L3 (cAMP responsive element binding protein 3 like 3)
- CD44 (CD44 molecule (IN blood group))
- CREB3L2 (cAMP responsive element binding protein 3 like 2)
- PSEN1 (presenilin 1)
- CAV1 (caveolin 1)
- CREB3 (cAMP responsive element binding protein 3)
- SPPL2A (signal peptide peptidase like 2A)
- SPPL2B (signal peptide peptidase like 2B)
- APP (amyloid beta precursor protein)
- DLL1 (delta like canonical Notch ligand 1)
- LRP1 (LDL receptor related protein 1)
- JAG1 (jagged canonical Notch ligand 1)
- ADAM10 (ADAM metallopeptidase domain 10)
- PPARG (peroxisome proliferator activated receptor gamma)
- EPCAM (epithelial cell adhesion molecule)
- ITM2B (integral membrane protein 2B)
- NEWENTRY
- NOTCH1 (notch receptor 1)
- TFRC (transferrin receptor)
- EGFR (epidermal growth factor receptor)
- MET (MET proto-oncogene, receptor tyrosine kinase)
- CTSD (cathepsin D)
- ATP7A (ATPase copper transporting alpha)
- TMEM106B (transmembrane protein 106B)
- RHBDL2 (rhomboid like 2)
- NCSTN (nicastrin)
- SPN (sialophorin)
- SLC5A5 (solute carrier family 5 member 5)
- APH1A (aph-1A gamma-secretase subunit)
- DRD2 (dopamine receptor D2)
- CTSG (cathepsin G)
- ERBB2 (erb-b2 receptor tyrosine kinase 2)
